glucosidase II complex (GO:0017177)
Homo sapiens, miEAA, GO Annotations indirect mature

microRNAs (41):
hsa-miR-330-5p, hsa-miR-484, hsa-miR-92a-3p, hsa-miR-519e-5p, hsa-miR-203a-5p, hsa-miR-15a-5p, hsa-miR-107, hsa-miR-15b-5p, hsa-miR-3619-5p, hsa-miR-155-5p, hsa-miR-324-3p, hsa-miR-342-3p, hsa-miR-92b-3p, hsa-miR-29a-5p, hsa-miR-146b-3p, hsa-miR-454-3p, hsa-miR-615-3p, hsa-miR-29b-2-5p, hsa-miR-1296-5p, hsa-miR-324-5p, hsa-miR-17-5p, hsa-miR-195-5p, hsa-miR-23b-3p, hsa-miR-6775-3p, hsa-miR-181b-5p,
hsa-miR-1273c, hsa-miR-93-3p, hsa-miR-125b-5p, hsa-miR-629-3p, hsa-miR-515-5p, hsa-miR-34a-5p, hsa-miR-136-5p, hsa-miR-361-5p, hsa-miR-497-3p, hsa-miR-7160-3p, hsa-miR-222-3p, hsa-miR-181a-5p, hsa-miR-3074-5p, hsa-miR-7152-5p, hsa-miR-1291, hsa-miR-16-5p
